Ash1l (ASH1 like histone lysine methyltransferase)
Mus musculus, TransmiR v3, ChIP-seq

Level 1: binding at a predicted promoter (2):
mmu-mir-101c, mmu-mir-1893

Level 2: binding at a promoter supported by high-throughput data (4):
mmu-mir-30c-1, mmu-mir-30e, mmu-mir-6975, mmu-mir-8094
